GO term: DNA-binding transcription factor activity, RNA polymerase II-specific (part 2 of 2)
Species: Homo sapiens
Database: Gene Ontology annotations
Description: A DNA-binding transcription factor activity that modulates the transcription of specific gene sets transcribed by RNA polymerase II.
Identifier: GO:0000981
Synonyms: RNA polymerase II transcription factor activity, sequence-specific DNA binding; RNA polymerase II transcription factor activity, sequence-specific transcription regulatory region DNA binding; sequence-specific DNA binding RNA polymerase II transcription factor activity
Parent terms: is a DNA-binding transcription factor activity
Child terms with annotated genes: DNA-binding transcription repressor activity, RNA polymerase II-specific (303); DNA-binding transcription activator activity, RNA polymerase II-specific (454); nuclear receptor activity (59)
Aspect: molecular function
Evidence codes: IBA biological aspect of ancestor; IC inferred by curator; IDA direct assay; IEA electronic annotation; IMP mutant phenotype; ISA sequence alignment; ISS sequence or structural similarity; NAS non-traceable author statement; TAS traceable author statement

Genes annotated directly: enables, IBA; ISA, continued:
SIM1, SIM2, SIX6, SMAD2, SMAD4, SMAD5, SMAD9, SOHLH2, SOX13, SOX30, SOX5, SOX6, SP2, SP3, SP4, SP5, SP6, SP7, SP8, SP9, SPDEF, SPIB, SPIC, STAT4, STAT5A,
STAT5B, TBX1, TBX10, TBX15, TBX18, TBX19, TBX2, TBX22, TBX3, TBX4, TBX6, TCF12, TCF21, TCF23, TCF3, TCFL5, TEAD3, TEAD4, TEF, TFDP1, TFDP2, TFEB, TFEC, TP63, TSHZ1,
TSHZ2, TSHZ3, ZBTB22, ZBTB43, ZBTB8B, ZEB1, ZEB2, ZHX1, ZHX2, ZHX3, ZNF174, ZNF396, ZNF446, ZNF487, ZNF705A, ZSCAN1

Genes annotated directly: enables, IEA (5):
- PCBP1 (poly(rC) binding protein 1)
- HOXC12 (homeobox C12)
- PRDM12 (PR/SET domain 12)
- FAM170A (family with sequence similarity 170 member A)
- DDN (dendrin)

Genes annotated directly: enables, IEA; IBA; ISA (152):
HOXD8, NKX1-1, ISL1, HMX1, POU3F1, MIXL1, OTX1, GSC, HOXC4, EN1, VENTX, CRX, POU5F1B, EMX2, POU2F2, HOXC5, BARHL2, ALX3, PITX1, IRX5, HOXA3, MKX, HOXB8, HOXD13, DLX4,
HMX2, PHOX2A, HOXB3, POU3F3, LYL1, LHX6, DRGX, HOXB6, HOXB13, TAL2, PAX3, NANOG, HOXC13, NKX2-4, TLX3, IRX4, GBX1, PHOX2B, IRX3, NKX1-2, HOXD4, LBX1, HOXA6, HOXD11, CUX2,
ESX1, MSX2, TLX1, NKX6-1, SIX5, HOXA13, TAL1, DLX6, PRRX2, LMX1A, POU2F3, IRX2, PRRX1, DMBX1, HOXA4, DLX2, VAX2, POU4F3, NKX2-6, NKX2-8, RAX, EMX1, HOXC8, ZFHX4, HMX3,
HOXB2, OTX2, LEUTX, SIX2, HOXB5, HOXC10, MEOX2, NKX6-2, HOXA1, IRX1, HOXA2, BSX, VAX1, RAX2, NKX2-2, BARHL1, HOXA5, DPRX, LHX9, NHLH1, TLX2, SHOX2, LHX5, ARGFX, PROP1,
HOXA7, RHOXF2B, ISL2, LHX8, POU3F4, IRX6, DLX3, BARX1, PAX7, HOXA10, EVX1, HOXB4, GSC2, POU3F2, DLX1, NKX3-2, CUX1, LHX1, NKX2-5, PITX3, HOXC6, GATA4, HOXD10, ISX, EVX2,
EN2, MEOX1, BARX2, DLX5, ZFHX2, HOXC11, SHOX, NHLH2, HOXB1, GSX1, GBX2, PAX4, NKX2-3, HOXB7, HOXD1, LHX3, RHOXF2, LHX2, NKX6-3, NKX2-1, RHOXF1, HOXD3, SIX1, MSX1, LHX4,
NPAS2, SIX4

Genes annotated directly: enables, IEA; ISA (37):
ALX1, ALX4, CDX1, CDX2, CDX4, DBX1, DBX2, FOXP3, GRHL3, HESX1, HHEX, HLX, HNF4A, HOXA9, HOXB9, HOXC9, HOXD12, HOXD9, MEIS1, MNX1, NR1H2, OTP, PBX2, PBX3, PKNOX1,
RORA, SOX11, SOX12, SOX14, SOX15, SOX18, SOX7, TFAP2C, TFAP2D, UNCX, VSX1, VSX2

Genes annotated directly: enables, ISS; IBA; IEA; ISA (9):
- PROX1 (prospero homeobox 1)
- IRF1 (interferon regulatory factor 1)
- IRF2 (interferon regulatory factor 2)
- BHLHE41 (basic helix-loop-helix family member e41)
- SPI1 (Spi-1 proto-oncogene)
- TCF15 (transcription factor 15)
- CEBPB (CCAAT enhancer binding protein beta)
- FOXO6 (forkhead box O6)
- RUNX3 (RUNX family transcription factor 3)

Genes annotated directly: enables, IBA; IEA; ISA (18):
- ATF1 (activating transcription factor 1)
- SOX8 (SRY-box transcription factor 8)
- MAFB (MAF bZIP transcription factor B)
- FOXC1 (forkhead box C1)
- KLF5 (KLF transcription factor 5)
- OLIG2 (oligodendrocyte transcription factor 2)
- CEBPA (CCAAT enhancer binding protein alpha)
- TEAD2 (TEA domain transcription factor 2)
- MITF (melanocyte inducing transcription factor)
- NFATC4 (nuclear factor of activated T cells 4)
- KLF4 (KLF transcription factor 4)
- FOXC2 (forkhead box C2)
- NFATC2 (nuclear factor of activated T cells 2)
- SOX10 (SRY-box transcription factor 10)
- MLXIPL (MLX interacting protein like)
- HNF1B (HNF1 homeobox B)
- FOXK1 (forkhead box K1)
- SIX3 (SIX homeobox 3)

Genes annotated directly: enables, IBA; IEA (8):
- HINFP (histone H4 transcription factor)
- GLI1 (GLI family zinc finger 1)
- HES1 (hes family bHLH transcription factor 1)
- DACH1 (dachshund family transcription factor 1)
- SNAI2 (snail family transcriptional repressor 2)
- VEZF1 (vascular endothelial zinc finger 1)
- TBX21 (T-box transcription factor 21)
- SNAI3 (snail family transcriptional repressor 3)

Genes annotated directly: enables, ISA; IEA (5):
HSF2, THRB, NR1H3, THRA, NR2E1

Genes annotated directly: enables, IBA; ISA; IEA (4):
- MEF2B (myocyte enhancer factor 2B)
- ETV6 (ETS variant transcription factor 6)
- FOXK2 (forkhead box K2)
- ETV7 (ETS variant transcription factor 7)

Shown not to apply (4):
- DMRTC1 (DMRT like family C1): enables, IBA
- DMRTC2 : enables, IBA
- PASD1 (PAS domain containing repressor 1): enables, IBA
- TFDP3 (transcription factor Dp family member 3): enables, IBA

Complexes and other annotated entities (148):
- bZIP transcription factor complex, ATF3-BATF: enables, NAS PMID:23661758
- RXRalpha-RARalpha-NCOA2 retinoic acid receptor complex: enables, NAS PMID:9430642
- bZIP transcription factor complex, ATF2-JUND: enables, NAS PMID:20102225
- bZIP transcription factor complex, BATF-CEBPA: enables, NAS PMID:23661758
- bZIP transcription factor complex, BATF2-CEBPA: enables, NAS PMID:23661758
- bZIP transcription factor complex, ATF2-FOSL2: enables, NAS PMID:20102225
- bZIP transcription factor complex, BATF3-HLF: enables, NAS PMID:23661758
- bZIP transcription factor complex, BATF3-CREB3: enables, NAS PMID:20102225
- bZIP transcription factor complex, ATF5-CEBPA: enables, NAS PMID:23661758
- bZIP transcription factor complex, BATF3-CEBPD: enables, NAS PMID:20102225
- bZIP transcription factor complex, ATF7-JUNB: enables, NAS PMID:20102225
- RXRalpha-RARalpha retinoic acid receptor complex: enables, IDA PMID:1310351
- bZIP transcription factor complex, ATF3-MAFG: enables, NAS PMID:23661758
- bZIP transcription factor complex, BATF-HLF: enables, NAS PMID:23661758
- RXRalpha-VDR nuclear hormone receptor complex: enables, IDA PMID:20171278
- bZIP transcription factor complex, BATF2-HLF: enables, NAS PMID:23661758
- bZIP transcription factor complex, BATF3-JUND: enables, NAS PMID:20102225
- RUNX-CBFB transcription factor complex, RUNX2 variant: enables, IDA PMID:20591170
- FOXP2 transcription factor homodimer: enables, IDA PMID:25027557
- bZIP transcription factor complex, ATF2-ATF4: enables, NAS PMID:23661758
- bZIP transcription factor complex, BATF-NFIL3: enables, NAS PMID:23661758
- bZIP transcription factor complex, ATF4-NFE2: enables, NAS PMID:23661758
- RUNX-CBFB transcription factor complex, RUNX3 variant: enables, IDA PMID:20591170
- bZIP transcription factor complex, ATF6-ATF6: enables, NAS PMID:23661758
- FOXP1-FOXP4 transcription factor complex: enables, NAS PMID:25027557
- bZIP transcription factor complex, BATF-BATF3: enables, NAS PMID:23661758
- RXRbeta-LXRbeta nuclear hormone receptor complex: enables, NAS PMID:25271621
- bZIP transcription factor complex, ATF4-FOS: enables, NAS PMID:23661758
- bZIP transcription factor complex, ATF1-BACH1: enables, NAS PMID:1655749
- bZIP transcription factor complex, ATF4-DDIT3: enables, NAS PMID:23661758
- bZIP transcription factor complex, ATF4-BATF2: enables, NAS PMID:23661758
- FOXP2-FOXP4 transcription factor complex: enables, NAS PMID:25027557
- NKX2-5 transcription factor complex: enables, IDA PMID:23661673
- bZIP transcription factor complex, ATF3-CEBPE: enables, NAS PMID:23661758
- ERalpha-NCOA2 activated estrogen receptor complex: enables, IDA PMID:11265755
- bZIP transcription factor complex, ATF7-FOSL2: enables, NAS PMID:20102225
- bZIP transcription factor complex, BATF2-DBP: enables, NAS PMID:23661758
- bZIP transcription factor complex, ATF3-FOS: enables, NAS PMID:23661758
- bZIP transcription factor complex, ATF4-CEBPD: enables, NAS PMID:20102225
- bZIP transcription factor complex, BATF3-CEBPG: enables, NAS PMID:23661758
- bZIP transcription factor complex, BATF3-BATF3: enables, NAS PMID:23661758
- bZIP transcription factor complex, ATF2-FOSL1: enables, NAS PMID:28186491
- RXRalpha-TRalpha nuclear hormone receptor complex: enables, IDA PMID:1310350
- bZIP transcription factor complex, ATF2-BATF: enables, NAS PMID:23661758
- bZIP transcription factor complex, ATF1-NFIL3: enables, NAS PMID:1655749
- bZIP transcription factor complex, ATF4-NFE2L2: enables, NAS PMID:23661758
- bZIP transcription factor complex, BATF-CEBPD: enables, NAS PMID:20102225
- bZIP transcription factor complex, ATF4-CREB3: enables, NAS PMID:23661758
- bZIP transcription factor complex, ATF6-XBP1: enables, NAS PMID:23661758
- bZIP transcription factor complex, ATF4-FOSL1: enables, NAS PMID:23661758
- bZIP transcription factor complex, ATF7-NFE2L1: enables, NAS PMID:20102225
- bZIP transcription factor complex, ATF4-CEBPG: enables, NAS PMID:23661758
- bZIP transcription factor complex, ATF6-ATF6B: enables, NAS PMID:23661758
- bZIP transcription factor complex, CEBPA-CEBPB: enables, NAS PMID:20102225
- bZIP transcription factor complex, ATF3-BATF3: enables, NAS PMID:20102225
- bZIP transcription factor complex, ATF7-ATF7: enables, NAS PMID:20102225
- bZIP transcription factor complex, ATF2-ATF2: enables, NAS PMID:23661758
- bZIP transcription factor complex, BACH2-NFE2L1: enables, NAS PMID:23661758
- bZIP transcription factor complex, ATF3-FOSL1: enables, NAS PMID:23661758
- bZIP transcription factor complex, BATF-BATF: enables, NAS PMID:23661758
- E2F1-DP1 transcription factor complex: enables, IDA PMID:8405995
- bZIP transcription factor complex, BATF-CEBPG: enables, NAS PMID:23661758
- bZIP transcription factor complex, ATF4-MAFB: enables, NAS PMID:23661758
- FOXP3 transcription factor homodimer: enables, NAS PMID:25567984
- bZIP transcription factor complex, ATF2-JUNB: enables, NAS PMID:20102225
- bZIP transcription factor complex, BATF3-CEBPB: enables, NAS PMID:20102225
- bZIP transcription factor complex, ATF4-CEBPE: enables, NAS PMID:23661758
- bZIP transcription factor complex, ATF2-ATF7: enables, NAS PMID:23661758
- bZIP transcription factor complex, BATF3-DDIT3: enables, NAS PMID:23661758
- FOXP1 transcription factor homodimer: enables, IDA PMID:20950788
- bZIP transcription factor complex, BATF-JUND: enables, NAS PMID:20102225
- bZIP transcription factor complex, ATF4-NFE2L3: enables, NAS PMID:20102225
- FOXP1-FOXP2 transcription factor complex: enables, NAS PMID:25027557
- bZIP transcription factor complex, ATF6B-CREBZF: enables, NAS PMID:23661758
- bZIP transcription factor complex, ATF4-NFE2L1: enables, NAS PMID:20102225
- bZIP transcription factor complex, ATF4-ATF4: enables, NAS PMID:23661758
- CLOCK-BMAL1 transcription complex: enables, IDA PMID:23229515
- bZIP transcription factor complex, ATF4-BATF3: enables, NAS PMID:23661758
- bZIP transcription factor complex, ATF4-CEBPA: enables, NAS PMID:23661758
- RXRalpha-RXRalpha retinoic acid receptor complex: enables, IDA PMID:1309942
- bZIP transcription factor complex, ATF5-BATF: enables, NAS PMID:20102225
- bZIP transcription factor complex, CEBPE-CEBPE: enables, NAS PMID:28186491
- bZIP transcription factor complex, BATF3-JUNB: enables, NAS PMID:23661758
- bZIP transcription factor complex, BATF3-MAFG: enables, NAS PMID:23661758
- bZIP transcription factor complex, BACH1-BATF: enables, NAS PMID:20102225
- CLOCK-BMAL2 transcription complex: enables, IDA PMID:12738229
- bZIP transcription factor complex, BACH2-BATF3: enables, NAS PMID:23661758
- bZIP transcription factor complex, ATF7-CEBPG: enables, NAS PMID:20102225
- bZIP transcription factor complex, ATF4-JUN: enables, NAS PMID:23661758
- RUNX-CBFB transcription factor complex, RUNX1 variant: enables, IDA PMID:20483917
- bZIP transcription factor complex, ATF6B-XBP1: enables, NAS PMID:23661758
- bZIP transcription factor complex, BATF-DDIT3: enables, NAS PMID:23661758
- bZIP transcription factor complex, BACH1-BACH1: enables, NAS PMID:23661758
- bZIP transcription factor complex, ATF7-FOS: enables, NAS PMID:20102225
- bZIP transcription factor complex, BATF-JUN: enables, NAS PMID:23661758
- bZIP transcription factor complex, ATF2-FOS: enables, NAS PMID:20102225
- bZIP transcription factor complex, ATF3-ATF4: enables, NAS PMID:28186491
- bZIP transcription factor complex, ATF3-CEBPG: enables, NAS PMID:20102225
- bZIP transcription factor complex, BATF2-JUNB: enables, NAS PMID:23661758
- bZIP transcription factor complex, CEBPG-CEBPG: enables, NAS PMID:23661758
- bZIP transcription factor complex, BACH2-NFE2L3: enables, NAS PMID:23661758
- bZIP transcription factor complex, ATF7-DDIT3: enables, NAS PMID:20102225
- bZIP transcription factor complex, BATF2-CEBPE: enables, NAS PMID:23661758
- bZIP transcription factor complex, ATF5-CEBPG: enables, NAS PMID:23661758
- bZIP transcription factor complex, CEBPB-CEBPB: enables, IDA PMID:18647749
- bZIP transcription factor complex, BACH1-CREB1: enables, NAS PMID:20102225
- bZIP transcription factor complex, ATF6B-ATF6B: enables, NAS PMID:23661758
- bZIP transcription factor complex, BATF3-CEBPA: enables, NAS PMID:23661758
- bZIP transcription factor complex, BATF2-MAFF: enables, NAS PMID:23661758
- bZIP transcription factor complex, ATF2-DDIT3: enables, NAS PMID:20102225
- bZIP transcription factor complex, BATF3-CEBPE: enables, NAS PMID:23661758
- bZIP transcription factor complex, ATF2-BACH1: enables, NAS PMID:20102225
- bZIP transcription factor complex, ATF2-BATF3: enables, NAS PMID:20102225
- bZIP transcription factor complex, BATF-CEBPB: enables, NAS PMID:20102225
- bZIP transcription factor complex, ATF3-CEBPA: enables, NAS PMID:23661758
- bZIP transcription factor complex, CEBPD-CEBPD: enables, NAS PMID:20102225
- bZIP transcription factor complex, BATF-NFE2L1: enables, NAS PMID:20102225
- RXRalpha-TRbeta nuclear hormone receptor complex: enables, IDA PMID:26289479
- bZIP transcription factor complex, ATF3-CEBPB: enables, NAS PMID:20102225
- bZIP transcription factor complex, ATF4-MAF: enables, NAS PMID:23661758
- bZIP transcription factor complex, ATF2-ATF3: enables, NAS PMID:23661758
- bZIP transcription factor complex, ATF3-JUNB: enables, NAS PMID:20102225
- bZIP transcription factor complex, BATF2-DDIT3: enables, NAS PMID:23661758
- bZIP transcription factor complex, BATF3-DBP: enables, NAS PMID:23661758
- bZIP transcription factor complex, ATF3-FOSL2: enables, NAS PMID:20102225
- bZIP transcription factor complex, BATF3-MAFF: enables, NAS PMID:23661758
- E2F4-DP1 transcriptional regulator complex: enables, IDA PMID:8405995
- bZIP transcription factor complex, BATF-DBP: enables, NAS PMID:23661758
- bZIP transcription factor complex, BACH1-FOS: enables, NAS PMID:20102225
- bZIP transcription factor complex, ATF3-DDIT3: enables, IDA PMID:8622660
- bZIP transcription factor complex, ATF7-JUND: enables, NAS PMID:20102225
- bZIP transcription factor complex, BATF-JUNB: enables, NAS PMID:23661758
- bZIP transcription factor complex, ATF4-CEBPB: enables, NAS PMID:20102225
- bZIP transcription factor complex, ATF4-JUNB: enables, NAS PMID:23661758
- bZIP transcription factor complex, BATF3-JUN: enables, NAS PMID:23661758
- bZIP transcription factor complex, BATF2-CEBPG: enables, NAS PMID:23661758
- bZIP transcription factor complex, BATF-CEBPE: enables, NAS PMID:23661758
- bZIP transcription factor complex, ATF2-JUN: enables, NAS PMID:20102225
- bZIP transcription factor complex, ATF3-ATF7: enables, NAS PMID:20102225
- bZIP transcription factor complex, ATF7-NFE2: enables, NAS PMID:20102225
- bZIP transcription factor complex, BACH1-DDIT3: enables, NAS PMID:23661758
- bZIP transcription factor complex, ATF4-BATF: enables, NAS PMID:23661758
- bZIP transcription factor complex, ATF7-JUN: enables, NAS PMID:20102225
- bZIP transcription factor complex, ATF7-BACH1: enables, NAS PMID:20102225
- bZIP transcription factor complex, ATF3-MAFF: enables, NAS PMID:23661758
- bZIP transcription factor complex, BATF2-JUN: enables, NAS PMID:23661758
- RXRalpha-LXRalpha nuclear hormone receptor complex: enables, IDA PMID:7744246
- bZIP transcription factor complex, ATF5-CEBPE: enables, NAS PMID:23661758

Further genes annotated to more specific terms (111):
- ABHD2 (abhydrolase domain containing 2, acylglycerol lipase)
- AEBP1 (AE binding protein 1)
- ATOX1 (antioxidant 1 copper chaperone)
- BCL11A (BCL11 transcription factor A)
- BCL11B (BCL11 transcription factor B)
- BCL6 (BCL6 transcription repressor)
- BCL6B (BCL6B transcription repressor)
- CTCF (CCCTC-binding factor)
- CTCFL (CCCTC-binding factor like)
- E4F1 (E4F transcription factor 1)
- ENO1 (enolase 1)
- FEZF1 (FEZ family zinc finger 1)
- FEZF2 (FEZ family zinc finger 2)
- GFI1 (growth factor independent 1 transcriptional repressor)
- GPER1 (G protein-coupled estrogen receptor 1)
- HDGF (heparin binding growth factor)
- HIC2 (HIC ZBTB transcriptional repressor 2)
- IKZF3 (IKAROS family zinc finger 3)
- IKZF5 (IKAROS family zinc finger 5)
- INSM1 (INSM transcriptional repressor 1)
- INSM2 (INSM transcriptional repressor 2)
- JPH2 (junctophilin 2)
- KCNIP3 (potassium voltage-gated channel interacting protein 3)
- KMT2D (lysine methyltransferase 2D)
- KRABD1 (KRAB domain containing 1)
- KRABD4 (KRAB domain containing 4)
- KRABD5 (KRAB domain containing 5)
- LITAF (lipopolysaccharide induced TNF factor)
- LOC122539214 (Zinc finger protein LOC122539214)
- MECOM (MDS1 and EVI1 complex locus)
- MEIS3P1 (Meis homeobox 3 pseudogene 1)
- MEIS3P2 (Meis homeobox 3 pseudogene 2)
- MTF1 (metal regulatory transcription factor 1)
- NKRF (NFKB repressing factor)
- NR2E3 (nuclear receptor subfamily 2 group E member 3)
- NR2F1 (nuclear receptor subfamily 2 group F member 1)
- NR2F2 (nuclear receptor subfamily 2 group F member 2)
- OR51E2 (olfactory receptor family 51 subfamily E member 2)
- PAQR7 (progestin and adipoQ receptor family member 7)
- PAQR8 (progestin and adipoQ receptor family member 8)
- PATZ1 (POZ/BTB and AT hook containing zinc finger 1)
- PDE3A (phosphodiesterase 3A)
- PGRMC2 (progesterone receptor membrane component 2)
- PLAGL1 (PLAG1 like zinc finger 1)
- PLSCR1 (phospholipid scramblase 1)
- PRDM1 (PR/SET domain 1)
- PRDM15 (PR/SET domain 15)
- PRDM16 (PR/SET domain 16)
- PRDM5 (PR/SET domain 5)
- REPIN1 (replication initiator 1)
- REST (RE1 silencing transcription factor)
- RFXANK (regulatory factor X associated ankyrin containing protein)
- RFXAP (regulatory factor X associated protein)
- RPS3 (ribosomal protein S3)
- RREB1 (ras responsive element binding protein 1)
- SAMD11 (sterile alpha motif domain containing 11)
- SAMD7 (sterile alpha motif domain containing 7)
- SNAI1 (snail family transcriptional repressor 1)
- TRPS1 (transcriptional repressor GATA binding 1)
- USF3 (upstream transcription factor family member 3)
- ZBTB1 (zinc finger and BTB domain containing 1)
- ZBTB10 (zinc finger and BTB domain containing 10)
- ZBTB12 (zinc finger and BTB domain containing 12)
- ZBTB14 (zinc finger and BTB domain containing 14)
- ZBTB16 (zinc finger and BTB domain containing 16)
- ZBTB17 (zinc finger and BTB domain containing 17)
- ZBTB2 (zinc finger and BTB domain containing 2)
- ZBTB20 (zinc finger and BTB domain containing 20)
- ZBTB25 (zinc finger and BTB domain containing 25)
- ZBTB26 (zinc finger and BTB domain containing 26)
- ZBTB35 (zinc finger and BTB domain containing 35)
- ZBTB39 (zinc finger and BTB domain containing 39)
- ZBTB45 (zinc finger and BTB domain containing 45)
- ZBTB49 (zinc finger and BTB domain containing 49)
- ZBTB6 (zinc finger and BTB domain containing 6)
- ZC3H4 (zinc finger CCCH-type containing 4)
- ZC3H6 (zinc finger CCCH-type containing 6)
- ZC3H8 (zinc finger CCCH-type containing 8)
- ZFX (zinc finger protein X-linked)
- ZNF134 (zinc finger protein 134)
- ZNF148 (zinc finger protein 148)
- ZNF155 (zinc finger protein 155)
- ZNF175 (zinc finger protein 175)
- ZNF212 (zinc finger protein 212)
- ZNF224 (zinc finger protein 224)
- ZNF225 (zinc finger protein 225)
- ZNF276 (zinc finger protein 276)
- ZNF329 (zinc finger protein 329)
- ZNF345 (zinc finger protein 345)
- ZNF350 (zinc finger protein 350)
- ZNF395 (zinc finger protein 395)
- ZNF485 (zinc finger protein 485)
- ZNF493 (zinc finger protein 493)
- ZNF512B (zinc finger protein 512B)
- ZNF572 (zinc finger protein 572)
- ZNF589 (zinc finger protein 589)
- ZNF597 (zinc finger protein 597)
- ZNF639 (zinc finger protein 639)
- ZNF668 (zinc finger protein 668)
- ZNF688 (zinc finger protein 688)
- ZNF692 (zinc finger protein 692)
- ZNF71 (zinc finger protein 71)
- ZNF729 (zinc finger protein 729)
- ZNF746 (zinc finger protein 746)
- ZNF747 (zinc finger protein 747)
- ZNF750 (zinc finger protein 750)
- ZNF780B (zinc finger protein 780B)
- ZNF784 (zinc finger protein 784)
- ZNF800 (zinc finger protein 800)
- ZNF91 (zinc finger protein 91)
- ZNF99 (zinc finger protein 99)
